# septooptic dysplasia

Organism: Homo sapiens
Source: GenCC gene-disease validity submissions

Genes (7):
- ARNT2 (aryl hydrocarbon receptor nuclear translocator 2): supportive (autosomal dominant, Orphanet) PMID:24022475
- FGFR1 (fibroblast growth factor receptor 1): supportive (autosomal dominant, Orphanet) PMID:22319038
- HESX1 (HESX homeobox 1): strong (autosomal dominant, Ambry Genetics); strong (autosomal recessive, Labcorp Genetics (formerly Invitae)) PMID:9620767 PMID:11136712; strong (autosomal dominant, Labcorp Genetics (formerly Invitae)) PMID:9620767 PMID:11136712; supportive (autosomal dominant, Orphanet) PMID:17587179 PMID:19623216; 3 more
- OTX2 (orthodenticle homeobox 2): supportive (autosomal dominant, Orphanet) PMID:21396578 PMID:24802313
- PROKR2 (prokineticin receptor 2): supportive (autosomal dominant, Orphanet) PMID:22319038
- SOX2 (SRY-box transcription factor 2): supportive (autosomal dominant, Orphanet) PMID:17587179 PMID:19623216
- SOX3 (SRY-box transcription factor 3): supportive (autosomal dominant, Orphanet) PMID:17587179 PMID:21396578

Identifier: MONDO:0008428
